# prefoldin complex

Organism: Dictyostelium discoideum
Source: Gene Ontology annotations
Aspect: cellular component
Evidence codes: IBA biological aspect of ancestor; IEA electronic annotation; ISS sequence or structural similarity

A multisubunit chaperone that is capable of delivering unfolded proteins to cytosolic chaperonin, which it acts as a cofactor for. In humans, the complex is a heterohexamer of two PFD-alpha and four PFD-beta type subunits. In Saccharomyces cerevisiae, it also acts in the nucleus to regulate the rate of elongation by RNA polymerase II via a direct effect on histone dynamics.

Genes annotated directly (2):
- pfdn1 (prefoldin beta-like domain containing protein): part of, IEA
- pfdn6 (prefoldin beta-like domain containing protein): part of, IEA; ISS; IBA

Genes annotated directly: part of, IEA; IBA (4):
pfdn2, pfdn3, pfdn4, pfdn5

Identifier: GO:0016272
Parent terms: is a protein-containing complex
